# BLK (BLK proto-oncogene, Src family tyrosine kinase)

Organism: Homo sapiens
Source: PTMsigDB
Category: kinase substrate sites curated by PhosphoSitePlus

Substrates and sites (5):
- FCGR2A (Fc gamma receptor IIa): Y304; Y288
- FCGR2C (Fc gamma receptor IIc (gene/pseudogene)): Y310
- FCGR2B (Fc gamma receptor IIb): Y292
- SOCS1 (suppressor of cytokine signaling 1): Y80
- CGAS (cyclic GMP-AMP synthase): Y215
